mitochondrial DNA depletion syndrome 5
Xenopus tropicalis, Alliance of Genome Resources disease annotations

A mitochondrial DNA depletion syndrome that is characterized by infantile onset of hypotonia, progressive neurologic deterioration, a hyperkinetic-dystonic movement disorder, external ophthalmoplegia, deafness, and variable renal tubular dysfunction, and has material basis in autosomal recessive inheritance of homozygous or compound heterozygous mutation in the beta subunit of the succinate-CoA ligase gene on chromosome 13q14.

Identifier: DOID:0080124
Synonyms: mitochondrial DNA depletion syndrome 5 (encephalomyopathic with or without methylmalonic aciduria); MITOCHONDRIAL DNA DEPLETION SYNDROME, ENCEPHALOMYOPATHIC FORM WITH METHYLMALONIC ACIDURIA; mitochondrial DNA depletion syndrome, encephalomyopathic form, with methylmalonic aciduria, autosomal recessive; mitochondrial DNA depletion syndrome, encephalomyopathic form, with or without methylmalonic aciduria, autosomal recessive, SUCLA2-related; MTDPS5; SUCLA2-RELATED CONDITION
Parent terms: is a autosomal recessive disease; is a mitochondrial DNA depletion syndrome; is a mitochondrial encephalomyopathy; is a amino acid metabolic disorder
Evidence codes: IEA electronic annotation

Associated genes (1):
- sucla2 (succinate-CoA ligase, ADP-forming, beta subunit): implicated via orthology, IEA based on SUCLA2 (Hsa), Sucla2 (Mmu)
